PMC5951826-41598 2018 24982 MOESM7 ESM.xls-Table S6-Table S6 Genes Significantly Deregulated In The DEA Of AURKA-no-gain Vs AURKA-gain In TCGA CRC Samples AURKA
Homo sapiens, Enrichr library Rummagene kinases

Study: PMC5951826
Set type: gene sets mined from supplementary tables of open-access papers
Resource: https://rummagene.com/

Genes (1252):
AACS AAR2 ABAT ABCA12 ABCA4 ABCC2 ABCC3 ABCC5 ABCC8 ABCD4 ABHD12 ABHD3 ABHD5 ABLIM1 ABO ACADS ACADVL ACD ACOT8 ACP3 ACRBP ACSM1 ACSM3 ACTR5 ADAM28
ADAM8 ADCY3 ADGRB2 ADGRF1 ADGRF3 ADGRG6 ADM ADNP ADNP2 ADRB1 ADRM1 ADSS1 ADTRP AFAP1L2 AFG3L2 AGAP2 AGBL4 AGR2 AGR3 AGT AIRE AK7 AKAP3 AKAP5 ALAS1
ALDH1A2 ALDH1L1 ALDH3A1 ALDH6A1 ALOX5 AMH AMOTL2 ANG ANKFY1 ANKHD1 ANKHD1-EIF4EBP3 ANKRD13B ANKRD27 ANKRD45 ANO1 ANO7 ANO9 ANPEP ANXA8 ANXA8L1 AOAH APLF APMAP APOC2 APOM
AQP3 AQP5 ARC ARF6 ARFGAP1 ARFGEF2 ARFRP1 ARHGAP22 ARHGAP24 ARHGEF2 ARL11 ARMH1 ARSB ARSJ ARX AS3MT ASB13 ASCL2 ASGR1 ASIC3 ASPHD2 ASRGL1 ASTE1 ASTL ASTN2
ASXL1 ATOH1 ATP1B1 ATP2A3 ATP5F1A ATP5F1B ATP5F1E ATP5F1EP2 ATP8A1 ATP8B1 ATP9A ATP9B ATPAF2 AURKA AVIL B3GALT5 B3GNT6 B4GALNT2 B4GALT5 BANK1 BARX2 BBS4 BCAS1 BCL2L1 BCL2L14
BEND4 BIVM BLCAP BLVRA BMX BNIP3L BRME1 BRSK2 C2CD4C CA12 CA14 CA7 CA8 CABLES2 CABP7 CACNA1C CACNA1D CACNA2D2 CALB1 CALHM1 CALHM3 CAMK2N1 CAMKMT CAMKV CAMTA2
CANT1 CAPN10 CAPN9 CARD6 CASP7 CBFA2T2 CBFA2T3 CBLN1 CBR3 CCDC167 CCDC190 CCDC60 CCL26 CCL4 CCL4L1 CCL4L2 CCNB3 CCNJL CCT6A CD22 CD2BP2 CD69 CD70 CD79B CDC16
CDC42EP1 CDC50B CDH7 CDIPT CDK5RAP1 CDK8 CDKN1A CDX2 CEBPB CEP192 CEP250 CEP76 CES1 CES1P1 CFAP210 CFAP73 CFD CFDP1 CHD3 CHD6 CHMP1B CHMP4B CHMP4BP1 CHN2 CHPT1
CHRFAM7A CHRM1 CHRNA7 CHRNB1 CHST5 CHST6 CIAO1 CIRBP CKAP4 CLCA1 CLCA2 CLCN2 CLDN1 CLDN15 CLDN18 CLINT1 CNDP2 CNOT12 CNR1 COBLL1 COL9A3 COLGALT2 COMMD6 COMMD7 COXFA4L2
CPAP CPN1 CPNE1 CPNE7 CPT2 CRACD CRAT CREB3L1 CREB3L3 CRIP1 CRYM CSE1L CSF3R CSNK2A2 CSTB CSTF1 CTAGE1 CTAGE15 CTAGE4 CTAGE6 CTAGE8 CTAGE9 CTC1 CTNNBL1 CTSA
CTSE CTSL CTSV CUL4A CUX1 CX3CL1 CXCL17 CXCR1 CXCR2 CXCR4 CXCR5 CXXC1 CYB5B CYB5D2 CYP1A1 CYP4F3 CYTIP DAG1 DAPK1 DAPP1 DBNDD2 DCAF13 DCUN1D2 DDAH2 DDB2
DDN DDX19A DDX19B DDX27 DDX56 DEGS2 DENND2B DGKA DGLUCY DHRS4 DHRS4L1 DHRS4L2 DHX34 DHX35 DIDO1 DIO3 DISC1 DKC1 DLEC1 DLGAP4 DLL1 DLST DNAAF3 DNAH2 DNAJC15
DNAJC22 DNAJC5 DNASE1 DNM2 DNMT3B DNTTIP1 DOC2B DOCK5 DOCK8 DPM1 DRC9 DRD2 DRP2 DSN1 DTNBP1 DTX1 DUOX1 DUOXA2 DUSP10 DUSP15 DUSP4 DUSP6 DXO DYNLRB1 DYNLT2
DYRK4 E2F1 E2F4 EBPL ECM1 EDEM2 EDN2 EDNRA EEF1AKMT1 EFNA5 EGLN3 EHHADH EIF2S2 EIF6 ELAPOR1 ELMO2 ELP2 EML2 ENTPD3 ENTPD6 ENTPD8 ENTREP1 EPB41L3 EPB41L4A EPG5
EPHA10 EPHA4 EPHB6 EREG ERGIC3 ERMAP ERMN ERN2 ETFA ETFBKMT ETNK2 ETV4 EXOSC5 F10 F11 F2RL2 F3 F7 FABP3 FAM114A1 FAM174B FAM181B FAM217B FAM53A FAM81A
FARP1 FAS FBXO16 FBXO2 FCER2 FCGBP FCRLA FDXR FECH FER1L6 FERMT1 FFAR2 FFAR4 FGF11 FGFBP1 FGFR2 FGGY FHL2 FITM2 FLII FOS FOXA1 FOXA3 FOXI1 FPR1
FRMPD2 FRMPD2B FSCN1 FTL FUT8 FXYD4 GABRP GALK2 GALNT1 GALNTL6 GAS2L1 GATM GCNT4 GCSAM GDAP1L1 GDF10 GDPD5 GFI1 GGT7 GID8 GJB5 GJC2 GJC3 GLOD5 GMEB1
GMEB2 GNA14 GNA15 GNAS GNE GNG13 GNG4 GNPNAT1 GNPTAB GPALPP1 GPAT2 GPATCH1 GPC3 GPR143 GPRC5D GRAMD1B GRHL1 GRIN1 GRIP2 GRPR GSDMA GSR GSS GSTZ1 GTF2F2
GTF2IRD1 GTF3A H1-2 HADHB HELZ2 HEPACAM2 HES1 HES5 HID1 HIVEP3 HM13 HNF4A HOGA1 HOMEZ HOXA2 HOXB2 HOXC6 HP HPR HPSE HS1BP3 HS3ST1 HS6ST1 HSDL1 HSPA2
HSPA4L HSPH1 HYAL1 IER5 IFNE IFRD1 IFT52 IGFALS IGFL2 IGFL3 IGFL4 IKZF2 IL17RB IL1A IL1R2 IL1RN IL27RA IL34 IMPA2 IMPACT INSM1 INSRR IPCEF1 IPO5 IQCB1
IRAG2 ITCH ITGB7 ITLN1 ITLN2 ITM2A ITPKC ITPRID1 IYD JADE3 JAG1 JKAMP KARS1 KBTBD7 KCNA6 KCNAB2 KCNJ15 KCNJ9 KCNK7 KCNN2 KCNQ4 KCTD1 KDELR3 KDM1B KDM6B
KIF19 KIF1C KIF3B KIT KLF2 KLF4 KLHDC7A KLHL14 KLHL31 KLHL32 KLHL41 KLK1 KLK10 KLK11 KLK12 KLK13 KLK14 KLK15 KPNA3 KRABD5 KRAS KRT16 KRT5 KRT6A KRT6B
KRT6C KSR2 KYNU L1TD1 L3MBTL1 LACTB LCK LCN15 LCN8 LDLRAD3 LEMD1 LGALS3BP LGMN LIF LIMA1 LIME1 LIPH LMO4 LNX2 LONRF3 LPIN1 LPIN3 LPO LPXN LRP10
LRP11 LRRC2 LRRC37A LRRC37A2 LRRC37A3 LRRC37B LRRC8A LRRIQ4 LSM14B LSMEM1 LTBP4 LUZP1 LY6D LY6G6D LY6G6F LYZ MAMSTR MANBAL MAOB MAP1LC3A MAP2K1 MAP3K5 MAP3K6 MAP7D2 MAPK13
MAPK8IP2 MAPRE1 MAPRE2 MB MCEMP1 MCTP2 MCTS2 MCUR1 MDM2 MED11 MED30 MED4 MED9 METTL25 MIA MIA2 MIMS1 MIMS2 MLPH MMP24 MMP28 MNDA MOCOS MOCS3 MOSPD1
MPLKIP MPP1 MPPE1 MPV17L MRGBP MRPL48 MRPS31 MS4A1 MT1X MT2A MTCL2 MTG2 MTIF3 MTTP MTUS2 MUC1 MUC2 MUC6 MYBL2 MYBPHL MYCL MYCLP1 MYL12A MYL12B MYO1C
MYOF MYRF N4BP2L1 N4BP2L2 NAA16 NANP NAPB NAPG NARS1 NAT1 NAT2 NCBP2 NCBP2L NCBP3 NCOA3 NCOA5 NCOA6 NDEL1 NDRG3 NECAB3 NECTIN4 NEDD9 NEFL NEK3 NELFCD
NEU1 NEURL1 NEURL2 NFE2L3 NFS1 NIT2 NKX2-2 NLRX1 NMT2 NMUR2 NOD2 NOL4 NOL4L NPEPL1 NPTN NR4A2 NRAP NRCAM NRG4 NUDT6 NUDT7 NUFIP1 NUGGC NUMB NXF3
NXPH4 OGFR ONECUT3 OR2W3 ORC3 OSBPL2 OSER1 OSR2 OTULINL P2RX4 P4HB PABPC1L PACSIN2 PADI1 PADI3 PAFAH2 PAN3 PANK3 PARD6B PARP4 PAX9 PCCB PCED1B PCID2 PCIF1
PCMTD2 PCSK1N PCSK6 PCSK7 PCYOX1L PDCD5 PDE10A PDE4B PDE4C PDE4D PDPK1 PDPK2P PDRG1 PDZD7 PEDS1 PEDS1-UBE2V1 PFDN4 PFKP PGAM1 PGAM4 PHACTR3 PHF20 PHF23 PHLDA1 PHLPP1
PIAS2 PIAS3 PIGT PIGU PIK3R3 PIPOX PITPNM3 PKLR PKM PLA2G3 PLA2G4D PLAGL2 PLCG1 PLCH1 PLCL2 PLEK2 PLEKHA4 PLEKHG3 PLK2 PLTP PLXNB3 PM20D2 PMEPA1 PNPLA1 PNPLA3
POFUT1 POLG POLR1D POLR2A POLR2C POLR3B POMP POMT2 POU2AF1 POU2AF2 POU2AF3 POU2F3 POU5F1 POU5F1B PPDPF PPIP5K1 PPM1L PPP1R13L PPP1R3D PPP4R1 PRAG1 PRDM8 PRELID3B PROCR PRODH
PROM2 PROSER1 PRPF6 PRR14 PRR15 PRSS21 PRSS8 PSMA7 PSME3IP1 PSPH PSTPIP1 PTF1A PTGDR PTGER2 PTGR3 PTPN1 PUS10 PVR PXMP4 PYGB PYHIN1 QPRT QSOX1 R3HDML RAB22A
RAB26 RAB27B RAB3B RAB5IF RAE1 RAET1E RAET1G RAET1L RALBP1 RALGAPB RALY RAMP1 RAP1GAP RARRES1 RASD1 RASGRP1 RASL10B RBBP8 RBFA RBL1 RBM39 RCN1 RCOR1 REEP1 REG4
REP15 RET RETNLB RFC3 RFX6 RGN RGS13 RHBDL2 RHBDL3 RHOBTB3 RHOH RHOV RIMS3 RIPOR2 RIPPLY3 RLN1 RLN2 RMND5A RNASE1 RNASEH2B RNF114 RNF125 RNF145 RNF152 RNF6
RNMT ROMO1 RP9 RPIA RPL36A RPL36AL RPN2 RPP40 RPRD1B RPS21 RSPH1 RSPO4 RTEL1 RTF2 S100A13 S100A4 S100A5 SACK1C SALL4 SAMD10 SAP18 SAYSD1 SCAND1 SCG5 SCML2
SCN5A SCNN1A SCO1 SDC4 SDHA SDK2 SEH1L SEMA3F SEMA4B SEMG1 SEMG2 SEPHS2 SERINC3 SERINC4 SERPINA1 SERPINA10 SERPINA3 SERPINB1 SERTAD4 SETD6 SETDB2 SFT2D3 SFTPA1 SFTPA2 SGMS1
SGMS2 SGSM2 SGSM3 SH2D6 SH2D7 SH3GL2 SHF SHISA9 SHROOM4 SIAE SIAH1 SIDT1 SIDT2 SIX1 SKA3 SLAIN1 SLAMF6 SLAMF9 SLC11A1 SLC13A3 SLC16A2 SLC16A7 SLC16A8 SLC17A9 SLC18A1
SLC19A3 SLC1A2 SLC22A23 SLC22A3 SLC25A15 SLC25A26 SLC26A9 SLC28A3 SLC2A12 SLC2A9 SLC30A2 SLC35H1 SLC36A4 SLC37A1 SLC38A11 SLC38A3 SLC5A6 SLC67A2 SLC6A14 SLC6A4 SLC6A6 SLC7A6 SLC7A6OS SLC9A2 SLC9A4
SLC9A8 SLCO2A1 SLCO4A1 SLITRK6 SMAD2 SMAP2 SMCO4 SMIM14 SMYD5 SNAI3 SNPH SNTA1 SNX21 SOCS6 SOWAHA SOX21 SOX30 SPACA3 SPATA18 SPATA2 SPATA20 SPATA25 SPATA33 SPDEF SPIB
SPINDOC SPINK2 SPINK4 SPIRE2 SPON1 SPRED1 SPRR1A SPRR1B SPRR2A SPRR2B SPRR2D SPRR2E SPRR2F SPRR2G SPRR3 SPRYD7 SPTLC3 SQOR SRC SRD5A3 SREBF1 SRL SRSF6 SS18 SS18L1
SSTR1 SSUH2 ST3GAL4 ST6GAL1 ST6GALNAC1 ST6GALNAC2 STAMBP STAP1 STARD13 STAU1 STIM2 STING1 STK4 STOX1 STRADA STX16 STYK1 SULF2 SULT1C3 SULT1C4 SUPT20H SUPT7L SUSD3 SUSD4 SYNGR1
SYNJ2BP SYS1 SYT8 SYTL1 SYTL5 TACSTD2 TAF4 TANC2 TATDN3 TBC1D10A TBX3 TC2N TCFL5 TCL1A TENT4B TENT5A TENT5C TEP1 TET2 TEX101 TFAP2A TFAP4 TFDP2 TFF1 TFF2
TFF3 TGIF2 TIAM1 TIGD3 TIMM21 TLCD3A TLDC2 TLE6 TLL2 TLR5 TLR6 TM4SF4 TM9SF4 TMC7 TMC8 TMCO4 TMED10 TMEM102 TMEM132B TMEM163 TMEM185A TMEM198 TMEM229B TMEM243 TMEM252
TMEM254 TMEM263 TMEM41A TMEM61 TMEM74B TMEM92 TMOD2 TMTC2 TMTC4 TNFAIP8 TNFRSF11A TNFRSF11B TNFRSF13C TNFSF13 TNFSF9 TNIK TNNC2 TNNI2 TNNT1 TOB2 TOMM34 TOP1 TOX TOX2 TOX3
TP53RK TP63 TPD52L2 TPGS2 TPX2 TRAF3IP2 TRERF1 TRIB2 TRIL TRIM16 TRIM16L TRIM58 TRIM7 TRIOBP TRMT11 TRPC4AP TRPM5 TRPV6 TSEN54 TSPAN1 TSPAN13 TSPAN14 TSPAN15 TSPAN6 TTC9
TTI1 TTLL9 TTPAL TYMS UBAC2 UBASH3B UBE2C UCHL3 UCKL1 UCP2 UGDH UGT2B10 UGT2B11 UGT2B15 UGT2B17 UGT2B28 UGT2B4 UGT2B7 UGT8 ULBP1 ULBP2 ULBP3 UPF3A UPK1B UQCC1
USP14 USP27X USP31 USP42 USP7 USPL1 UTP4 VANGL1 VAPA VAPB VAV3 VEPH1 VILL VPS18 VPS53 VSIG2 VSTM5 VTCN1 VWA3B WDFY4 WDR35 WDR7 WDSUB1 WFDC2 WIF1
WNT7B WWOX XBP1 XPNPEP2 XPO4 XPO5 XYLB YAE1 YTHDF1 YWHAB ZBTB2 ZBTB7C ZC3H12B ZCCHC14 ZCCHC2 ZDHHC9 ZFP30 ZFP41 ZFP64 ZFTA ZGPAT ZHX3 ZMYM5 ZMYND10 ZMYND8
ZNF117 ZNF174 ZNF217 ZNF251 ZNF263 ZNF3 ZNF335 ZNF429 ZNF488 ZNF490 ZNF493 ZNF595 ZNF600 ZNF696 ZNF708 ZNF716 ZNF718 ZNF726 ZNF728 ZNF732 ZNF839 ZNF853 ZNF90 ZNFX1 ZSCAN25
ZSWIM1 ZSWIM3
